CDH2 Activation Promotes Cancer Cell Migration and Survival
Homo sapiens, Enrichr library Elsevier Pathway Collection

Set type: genes taking part in a curated pathway
Resource: http://www.transgene.ru/disease-pathways/

Genes (49):
- ADAM10 (ADAM metallopeptidase domain 10)
- AKT1 (AKT serine/threonine kinase 1)
- ARHGAP35 (Rho GTPase activating protein 35)
- BCAR1 (BCAR1 scaffold protein, Cas family member)
- CDC42 (cell division cycle 42)
- CDH2 (cadherin 2)
- CTNNB1 (catenin beta 1)
- CTNND1 (catenin delta 1)
- DOCK1 (dedicator of cytokinesis 1)
- FER (FER tyrosine kinase)
- FGF2 (fibroblast growth factor 2)
- FGFR1 (fibroblast growth factor receptor 1)
- FOXC1 (forkhead box C1)
- FOXC2 (forkhead box C2)
- FRS2 (fibroblast growth factor receptor substrate 2)
- FYN (FYN proto-oncogene, Src family tyrosine kinase)
- GRB2 (growth factor receptor bound protein 2)
- ITPR1 (inositol 1,4,5-trisphosphate receptor type 1)
- MAP2K1 (mitogen-activated protein kinase kinase 1)
- MAP2K2 (mitogen-activated protein kinase kinase 2)
- MAP3K1 (mitogen-activated protein kinase kinase kinase 1)
- MAP3K11 (mitogen-activated protein kinase kinase kinase 11)
- MAPK1 (mitogen-activated protein kinase 1)
- MAPK3 (mitogen-activated protein kinase 3)
- NCAM1 (neural cell adhesion molecule 1)
- NHERF2 (NHERF family PDZ scaffold protein 2)
- PDGFA (platelet derived growth factor subunit A)
- PDGFRA (platelet derived growth factor receptor alpha)
- PDGFRB (platelet derived growth factor receptor beta)
- PDPK1 (3-phosphoinositide dependent protein kinase 1)
- PIK3CA (phosphatidylinositol-4,5-bisphosphate 3-kinase catalytic subunit alpha)
- PIK3R1 (phosphoinositide-3-kinase regulatory subunit 1)
- PLCG1 (phospholipase C gamma 1)
- PTK2 (protein tyrosine kinase 2)
- PTK2B (protein tyrosine kinase 2 beta)
- PTPN1 (protein tyrosine phosphatase non-receptor type 1)
- RAC1 (Rac family small GTPase 1)
- RAF1 (Raf-1 proto-oncogene, serine/threonine kinase)
- RHOA (ras homolog family member A)
- SHC1 (SHC adaptor protein 1)
- SNAI1 (snail family transcriptional repressor 1)
- SNAI2 (snail family transcriptional repressor 2)
- SOS1 (SOS Ras/Rac guanine nucleotide exchange factor 1)
- SRC (SRC proto-oncogene, non-receptor tyrosine kinase)
- TCF3 (transcription factor 3)
- TWIST1 (twist family bHLH transcription factor 1)
- VAV2 (vav guanine nucleotide exchange factor 2)
- ZEB1 (zinc finger E-box binding homeobox 1)
- ZEB2 (zinc finger E-box binding homeobox 2)
